Organism: Homo sapiens
Source: Harmonizome dataset GO Biological Process Annotations
Set type: biological process
Association: gene-biological process associations from curated gene annotations
Measurement: association by literature curation

Genes (10):
TJP2, RAB1B, RAB1A, AFDN, RAP2B, F11R, RAPGEF2, RAPGEF6, TJP1, RAP2C

Set: establishment of endothelial intestinal barrier
The establishment of a barrier between endothelial cell layers of the intestine to exert specific and selective control over the passage of water and solutes, thus allowing formation and maintenance of compartments that differ in fluid and solute composition. (Gene Ontology, GO_0090557)
Link: http://amigo.geneontology.org/amigo/term/GO:0090557
